PAGE1 (Homo sapiens): relations recorded in curated interaction databases

PAGE1 interacts with ABHD10 (BioGRID) [PMID 33961781]; AGAP3 (BioGRID) [PMID 33961781]; AMPD2 (BioGRID) [PMID 33961781]; CBY1 (BioGRID) [PMID 33961781]; CEP120 (BioGRID) [PMID 33961781]; CIBAR1 (BioGRID) [PMID 33961781]; CMTM7 (IntAct/BioGRID) [PMID 32296183]; DCAF10 (BioGRID) [PMID 33961781]; DDX49 (IntAct/BioGRID) [PMID 32296183, 33961781]; DMD (BioGRID) [PMID 33961781]; FAM9B (IntAct/BioGRID) [PMID 25416956]; GNB1L (BioGRID) [PMID 33961781]; HNRNPLL (BioGRID) [PMID 33961781]; KBTBD7 (BioGRID) [PMID 33961781]; KLHL8 (BioGRID) [PMID 33961781]; LANCL2 (BioGRID) [PMID 33961781]; MBTPS1 (BioGRID) [PMID 33961781]; MCTS1 (BioGRID) [PMID 33961781]; MGST3 (IntAct/BioGRID) [PMID 32296183]; NAA35 (BioGRID) [PMID 33961781]; NOL11 (BioGRID) [PMID 33961781]; PAGE4 (BioGRID) [PMID 32698014]; PDCD2L (BioGRID) [PMID 33961781]; PIP4K2B (BioGRID) [PMID 33961781]; PIP4K2C (BioGRID) [PMID 33961781].
PAGE1 interacts with PLPP4 (IntAct/BioGRID) [PMID 32296183]; SLC1A1 (IntAct/BioGRID) [PMID 32296183]; SLC2A5 (IntAct/BioGRID) [PMID 32296183]; TEPSIN (IntAct) [PMID 32073997]; TFRC (IntAct/BioGRID) [PMID 32296183]; TMEM14B (IntAct/BioGRID) [PMID 32296183]; TMEM254 (IntAct/BioGRID) [PMID 32296183]; TMEM60 (IntAct/BioGRID) [PMID 32296183]; TNF (IntAct/BioGRID) [PMID 32296183]; UTP4 (BioGRID) [PMID 33961781]; ZMYM1 (BioGRID) [PMID 33961781]; ZMYM6 (BioGRID) [PMID 33961781].